Gene-disease associations from all sources, text mining included, DisGeNET
Organism: Homo sapiens

FACTOR V AND FACTOR VIII, COMBINED DEFICIENCY OF, 2: MCFD2
FACTOR VIII (EAST HARTFORD) PHENOTYPE: F8
FACTOR VIII (OKAYAMA) PHENOTYPE: F8
FACTOR XII (LOCARNO) PHENOTYPE: F12, GRK6
FAMILIAL ADENOMATOUS POLYPOSIS 1, SUSCEPTIBILITY TO: APC
FAMILIAL ADENOMATOUS POLYPOSIS 2 WITH PILOMATRICOMAS: MUTYH
FAMILIAL ADENOMATOUS POLYPOSIS 3: NTHL1
FAMILIAL ADENOMATOUS POLYPOSIS 4: MSH3
FAMILIAL COLD AUTOINFLAMMATORY SYNDROME 3: PLCG2
FAMILIAL COLD AUTOINFLAMMATORY SYNDROME 4: NLRC4
FANCONI ANEMIA, COMPLEMENTATION GROUP B: FANCB
FANCONI ANEMIA, COMPLEMENTATION GROUP D1: BRCA2
FANCONI ANEMIA, COMPLEMENTATION GROUP E: FANCE, BRCA1
FANCONI ANEMIA, COMPLEMENTATION GROUP I: FANCI, POLG
FANCONI ANEMIA, COMPLEMENTATION GROUP J: BRIP1, BRCA1, RPA1
FANCONI ANEMIA, COMPLEMENTATION GROUP L: FANCL, VRK2
FANCONI ANEMIA, COMPLEMENTATION GROUP M: FANCM, ESR1, LMNA, PGR
FANCONI ANEMIA, COMPLEMENTATION GROUP N: PALB2, BRCA1, BRCA2, FANCA
FANCONI ANEMIA, COMPLEMENTATION GROUP O: RAD51C
FANCONI ANEMIA, COMPLEMENTATION GROUP P: SLX4
FANCONI ANEMIA, COMPLEMENTATION GROUP Q: ERCC4, XRCC4, TRAIP, POC1A
FANCONI ANEMIA, COMPLEMENTATION GROUP R: RAD51
FANCONI ANEMIA, COMPLEMENTATION GROUP S: BRCA1
FANCONI ANEMIA, COMPLEMENTATION GROUP T: UBE2T
FANCONI ANEMIA, COMPLEMENTATION GROUP U: XRCC2
FANCONI ANEMIA, COMPLEMENTATION GROUP V: MAD2L2
FANCONI ANEMIA, COMPLEMENTATION GROUP W: RFWD3
FANCONI RENOTUBULAR SYNDROME 1: EHHADH, SLC34A1
FANCONI RENOTUBULAR SYNDROME 2: SLC34A1
FANCONI RENOTUBULAR SYNDROME 3: EHHADH
FANCONI RENOTUBULAR SYNDROME 4 WITH MATURITY-ONSET DIABETES OF THE YOUNG: HNF4A
FASTING PLASMA GLUCOSE LEVEL QUANTITATIVE TRAIT LOCUS 5: GCKR
FASTKD2-related infantile mitochondrial encephalomyopathy: FASTKD2
FBXL4-related encephalomyopathic mitochondrial DNA depletion syndrome: FBXL4
FEBRILE CONVULSIONS, FAMILIAL, 4: ADGRV1, MEF2C
FEBRILE SEIZURES, FAMILIAL, 11: CPA6
FEBRILE SEIZURES, FAMILIAL, 3B: SCN9A, SCN1A-AS1
FEINGOLD SYNDROME 1: MYCN, MYCNOS
FEINGOLD SYNDROME 2: MIR17HG
FETAL HEMOGLOBIN QUANTITATIVE TRAIT LOCUS 1: HBB, HBG2, HBG1, KRT87P
